GO term: immunoglobulin receptor binding
Species: Macaca mulatta
Database: Gene Ontology annotations
Description: Binding to one or more specific sites on an immunoglobulin receptor molecule.
Identifier: GO:0034987
Parent terms: is a signaling receptor binding
Child terms with annotated genes: Fc-gamma receptor I complex binding (2)
Aspect: molecular function
Evidence codes: IBA biological aspect of ancestor; IEA electronic annotation

Genes annotated directly (3):
- A0A5F8ADS5: enables, IBA | contributes to, IEA
- H9H4Y2: enables, IBA; IEA
- JCHAIN (joining chain of multimeric IgA and IgM): contributes to, IEA; IBA

Genes annotated directly: enables, IEA (7):
ADAM15 ADAM28 ADAM8 CR2 FES FGR TARM1

Genes annotated directly: enables, IBA (4):
- H9H2V9
- A0A5F7ZNN1
- F7HL06
- A0A5F8AD54

Further genes annotated to more specific terms (1):
FLNA
